Organism: Canis lupus familiaris
Source: Gene Ontology annotations
Aspect: biological process
Evidence codes: IBA biological aspect of ancestor; IEA electronic annotation

Genes annotated directly (2):
- CLASP1 (cytoplasmic linker associated protein 1): involved in, IBA; IEA
- CLASP2 (cytoplasmic linker associated protein 2): involved in, IBA; IEA

Genes annotated directly: involved in, IEA; IBA (4):
- A0A8I3S0P2
- LOC100683373 (nucleolar and spindle-associated protein 1-like)
- LOC119864915 (nucleolar and spindle-associated protein 1-like)
- LOC119868166 (nucleolar and spindle-associated protein 1-like)

Further genes annotated to more specific terms (27):
- DCTN1 (dynactin subunit 1)
- UBXN2B (UBX domain protein 2B)
- NDEL1 (nudE neurodevelopment protein 1 like 1)
- HTT (huntingtin)
- ANKFN1 (ankyrin repeat and fibronectin type III domain containing 1)
- ARHGEF2 (Rho/Rac guanine nucleotide exchange factor 2)
- PAFAH1B1 (platelet activating factor acetylhydrolase 1b regulatory subunit 1)
- GPSM1 (G protein signaling modulator 1)
- NDE1 (nudE neurodevelopment protein 1)
- NSFL1C (NSFL1 cofactor)
- MISP
- ZW10 (zw10 kinetochore protein)
- A0A8I3P647
- GJA1 (gap junction protein alpha 1)
- CCDC66 (coiled-coil domain containing 66)
- SAPCD2 (suppressor APC domain containing 2)
- CENPA (centromere protein A)
- GPSM2 (G protein signaling modulator 2)
- PKHD1 (PKHD1 ciliary IPT domain containing fibrocystin/polyductin)
- A0A8I3P4P5
- INSC (INSC spindle orientation adaptor protein)
- CDK5RAP2 (CDK5 regulatory subunit associated protein 2)
- SPDL1 (spindle apparatus coiled-coil protein 1)
- INPPL1 (inositol polyphosphate phosphatase like 1)
- NUMA1 (nuclear mitotic apparatus protein 1)
- NDC80 (NDC80 kinetochore complex component)
- HDAC3 (histone deacetylase 3)

GO term: establishment of mitotic spindle localization
The cell cycle process in which the directed movement of the mitotic spindle to a specific location in the cell occurs.
Identifier: GO:0040001
Synonyms: establishment of mitotic spindle localisation; mitotic spindle positioning; mitotic spindle positioning or orientation; spindle positioning involved in mitotic cell cycle
Parent terms: is a establishment of spindle localization; is a microtubule cytoskeleton organization involved in mitosis
Child terms with annotated genes: establishment of mitotic spindle orientation (27)
